LURAP1
Homo sapiens, miEAA, miRTarBase mature

microRNAs (16):
hsa-miR-204-5p, hsa-miR-211-5p, hsa-miR-2355-5p, hsa-miR-3667-3p, hsa-miR-423-3p, hsa-miR-4755-5p, hsa-miR-5006-3p, hsa-miR-5088-3p, hsa-miR-516a-3p, hsa-miR-516b-3p, hsa-miR-623, hsa-miR-6734-3p, hsa-miR-6793-3p, hsa-miR-6815-3p, hsa-miR-6868-3p, hsa-miR-7162-5p
